# ATOH8 (atonal bHLH transcription factor 8)

Organism: Homo sapiens
Source: ChEA3 tissue library, hematopoietic
Content: genes co-expressed with the factor in samples of this tissue

Co-expressed genes (300):
SRPX, DPYSL3, HAS1, DNER, IGFBP4, PRRX2, ABLIM3, PYGB, FOXQ1, HTRA1, RP11-100G15.7, COL6A2, COL6A1, PAPPA, MMP2, ADAMTS15, CHPF, LAMC1, TERT, GLIS1, EMILIN1, LAMB1, FKBP10, COL7A1, RCN3,
LOXL1, PCOLCE, MMP14, STC2, STX1A, PROK1, COL16A1, PCDHGA2, TUBB3, WNT5A, OLFML2B, VASN, COL6A3, ZP3RP, NIBAN2, CTSL, ITGA3, PC, CDH20, TMEM59L, MT2A, PAPPA2, WLS, SCARF2, ANTXR1,
MAGEC2, IFI6, APOC3, ZBTB45P2, HRCT1, CLMP, RP11-295K3.1, GPC1, SHC1, SERINC2, SFRP1, PLIN4, HOXD4, MXRA8, ADAMTS5, FOXC2, TGFBI, PCBP4, LRP1, SPEG, AKR1B1, NQO1, P3H3, ENG, AC009336.19,
SH3PXD2B, TRARG1, ADRA1B, FAM20C, SIX2, CA12, TPM2, ITGA5, SNED1, TBC1D16, DKK3, B3GNT9, FN1, ANGPTL2, IQCJ-SCHIP1, ID4, TNS2, LAMA4, MRC2, ANGPTL4, SSC5D, CEP170B, CCDC85B, SECTM1, CIDEC,
TEX13B, TBX2, IRX2-DT, VEGFA, RP11-834C11.12, FHOD3, RP11-5A19.5, G6PD, GPR39, FIBIN, VAX2, BCHE, FJX1, SNPH, ARHGEF25, OR10J6P, MT1L, TMEM100, DCN, MEDAG, ITGB5, PDGFRB, PLPPR4, IGFBP6, QSOX1,
NPAS2, TBX3, PCDHGA4, BASP1, DCBLD2, GAS6, SEMA3F, SLC1A1, HOXD8, COL13A1, RPS6KA2, EFEMP2, IRS1, CD151, FSTL1, CAVIN3, TRNP1, LCE1B, EDNRA, PXDN, STC1, PFN2, TMEM158, TIMP2, MRGPRF,
PLOD1, ANPEP, HOXC5, PLXNA1, TWIST1, KAZALD1, CYP24A1, LCE1E, HOXC10, PDLIM4, ITGA11, LURAP1L, CCND1, MCAM, HSPA12A, SYDE1, LCE1F, UCN2, TNFRSF12A, ARMCX2, TSPAN4, GGTLC4P, CNOT12, TMEM198, FBN1,
AGRN, PAMR1, CPNE7, AMOTL2, NT5E, HEPH, LPAR1, HOXD3, NCS1, CD276, BDNF, EVC, APOA5, PLXNA2, ITGB1, GLIS2, TGM2, RTN4RL1, IL1R1, ZCCHC24, PCDH18, SLC16A3, SMOC1, FZD2, COPZ2,
TRAM2, AKR1C2, LTBP3, COL1A2, APP, LY6E, CDH24, BMP6, TEAD1, PTGES, NTM, DIP2C, PEDS1-UBE2V1, LTBP2, DDR2, SNX7, TWIST2, SPSB1, PDK4, KCNMA1, BDKRB2, NFE2L1, SERPINE2, LTBP1, HOXD9,
FZD8, GALNT5, HOXC8, TFPI2, GNG12, ZNF423, RTL8C, ADM, SH3BP4, KIRREL1, LRRC73, PLEC, MFGE8, DKK1, LAMB2, CBARP, IFNWP19, TENM3, PRR7, CTXN1, KPRP, NHERF2, OR7C1, SIX5, IFNE,
KLC2, PHC2, AP1S1, RAB11FIP5, SEPTIN10, SERPINE1, DMBT1, COL4A2, CERCAM, TRIOBP, ADAMTS7, C11orf87, SOX9, LYPD1, PCDHGC3, NR2F1, BCL9L, FZD4, THBS2, NLGN2, LRRC17, SERPINH1, ADAMTS2, CITED4, C10orf62,
GPD1, POPDC3, CARD10, MT1M, SLC26A10P, HMGA2, IER5L, PTMS, ALCAM, MXRA7, CH17-140K24.5, PLPP3, FAM167A, MTSS2, CHSY3, TPBG, PCGF2, PCDHB8, RBFOX2, C14orf132, DVL1, HOXC4, OSMR, SMAD6, PHLDA1
